Organism: Homo sapiens
Source: Enrichr library Cancer Cell Line Encyclopedia
Set type: genes highly expressed in a cancer cell line relative to other lines
Resource: https://portals.broadinstitute.org/ccle/home

Genes (119):
ABHD1, ACTL8, ADRA1B, ANKRD34A, APCDD1L, APEX2, ATG9B, ATP6V1C2, AXDND1, B3GALT1, BARX2, BATF2, BEST4, C6orf15, CACNA2D4, CACNG6, CADM4, CALB2, CAMKV, CAPN8, CCDC70, CHCHD6, CHRNB1, CHST6, CITED4,
CLBA1, CLCN2, CLDN9, CNTNAP4, COL13A1, CORO6, CPAMD8, DDO, DNAAF3, DNAH2, DNAJB5, DOC2A, DRC12, EGR4, ETFRF1, FAM86C1P, FAM9B, FGF11, FGF23, GJA5, HBE1, HES7, IL33R, IL36R, IL37,
KISS1, KLK6, KRAS, KRT33B, LCN1, LDHC, LHX6, LINC01711, LMTK3, LOC100129104, LOC100506930, LOC100507140, LOC100507525, LOC100652856, LOC255512, LOC339894, LOC390940, LOC554206, LPCAT4, LRATD2, LRRN4, LZTS3, MAT1A, METTL27, MGC14436,
MOSMO, MRPL3, MYH16, NAGS, NALF2, NCCRP1, NPAS2, OR51B2, OR51B4, OR51B5, OTUB2, PAEP, PARP11, PASD1, PDE8B, PHF2P1, PICSAR, PPM1J, PSORS1C2, RASA1, RIPOR3, SAGE1, SERPINF2, SLC13A3, SLC26A9,
SLC27A1, SLC5A1, SLC9A7, SPNS2, SUGT1P1, TEAD4, TGM4, TIGAR, TMC5, TMEM51-AS1, TNNI3, TPO, TSNARE1, TSPAN9, WNK4, WNT7A, WSCD1, ZFP64, ZNF148

Gene set: CORL23 LUNG
